GeneRIF Biological Term Annotations
Organism: Homo sapiens
Source: Harmonizome
Statements describing functions of genes distilled from biomedical publications

oddskipped: SLC12A1, WNK1
cyp46a1: ARMS2, CFH, CYP27A1, CYP39A1, CYP46A1
e181q: APOBEC1, RHO
dhprdeficient: PRL, QDPR
hmpvinfected: CD1C, THBD
c2gntmvc: C1GALT1, GCNT3
myctagged: DISC1, TNS2
del13q: FBXW7, MYD88
recipientdonor: KDM5D, LTA, TGFB1, TNF
hspb8bag3: BAG3, HSPB6, HSPB8, HTT
erythroid2related: ABCC3, KEAP1
cd3tcralphabeta: TRA, TRB
pr776q: RAG1, RAG2
tektin: CATSPER2, TEKT2
kcnq25: KCNQ2, KCNQ3, KCNQ4, KCNQ5
rnarecognition: CELF1, ELAVL1, PARN, POLRMT
stau2mrnps: STAU1, STAU2
presenescent: PARP1, TERT
nesprins: PTK2, SUN1, SUN2, SYNE1, SYNE2
matpl374f: OCA2, SLC45A2
dpsgixxpsxe: ATF4, TFAP4
abcc1mrp1: ABCB1, ABCC1, ABCC4, ABCG2, NOTCH1
oxpapcs: PPARG, RUNX2
jamlvla4: JAML, ITGA4, ITGB1
g1947a: COMT, HFE
cipkip: CTTN, LRR1, RHOA
nkg2chicd57: B3GAT1, KLRC2
noncdk8associated: CDK3, RB1
amenorrheic: GHRL, LEPQTL1, OXT
lipidapoai: ABCA1, APOA1
